Organism: Candida tropicalis MYA-3404
Source: Gene Ontology annotations
Aspect: biological process
Evidence codes: IEA electronic annotation

Genes annotated directly: acts upstream of or within, IEA (34):
- ADH1 (Adh1p)
- ARP2 (actin-related protein 2)
- BCR1 (transcription factor BCR1)
- BGL2 (glucan 1,3-beta-glucosidase)
- CAT1 (catalase A)
- CNB1 (calcineurin regulatory subunit B)
- CTRG_00478 (uncharacterized protein)
- CTRG_02226 (peroxiredoxin)
- CTRG_03052 (lipase family protein)
- EFH1 (KilA-N domain-containing transcriptional regulator EFH1)
- FBA1 (fructose-bisphosphate aldolase)
- FTR1 (high-affinity iron permease)
- GPM1 (phosphoglycerate mutase)
- HSL1 (protein kinase)
- HSP70 (Hsp70 family chaperone)
- HXK1 (hexokinase 1)
- INT1 (Int1p)
- MAD2 (spindle checkpoint protein)
- MNN10 (alpha-1,6-mannosyltransferase)
- MRR2 (Mrr2p)
- PGK1 (phosphoglycerate kinase)
- PHR1 (Phr1p)
- PMT1 (dolichyl-phosphate-mannose-protein mannosyltransferase)
- RGT1 (Rgt1p)
- SEF1 (Sef1p)
- TDH3 (glyceraldehyde-3-phosphate dehydrogenase (phosphorylating))
- TEF1 (translation elongation factor EF-1 alpha)
- UGA3 (Uga3p)
- VPS51 (Vps51p)
- YCK2 (serine/threonine protein kinase)
- ZCF1 (Zcf1p)
- ZCF13 (Zcf13p)
- ZCF18 (Zcf18p)
- ZCF29 (Zcf29p)

Further genes annotated to more specific terms (85):
NMD5, KEX2, GPR1, SIR2, RIM101, PRA1, SSN3, CDC19, TPK2, CTRG_01201, RCA1, SAP10, RIM13, SSD1, PDE1, MSB1, CTRG_03786, CTRG_01783, WOR1, RIM8, SCH9, PEP7, FAS2, RAS1, SWI1,
HMX1, CTRG_02113, CTRG_01132, MP65, SNF5, SSR1, PHO84, SAP9, SUN41, VPS11, ECE1, ROT2, CPH1, CTRG_02894, IRS4, ENG1, SHE3, CYR1, MNT2, HAP43, MET6, BIG1, CTRG_04738, SSB1, AAF1,
CTRG_00477, CTRG_02182, BRG1, CDC10, HIS4, CTRG_03808, CTRG_02074, CAP1, SSK1, ACO1, PGA1, ACE2, RHR2, RFX2, MNT1, NCE103, CTRG_02354, ENO1, PDE2, GOA1, UTR2, XOG1, CTRG_01856, CYB2, TPI1,
MSS11, CUP2, URA3, CTRG_04891, CTRG_02903, RIM20, CEK1, CWH41, TEC1, SMI1

GO term: biological process involved in interaction with host
An interaction between two organisms living together in more or less intimate association. The term host is used for the larger (macro) of the two members of a symbiosis; the various forms of symbiosis include parasitism, commensalism and mutualism.
Identifier: GO:0051701
Synonyms: interaction with host
Parent terms: is a biological process involved in symbiotic interaction
Child terms with annotated genes: symbiont-mediated killing of host cell (5); migration in host (2); acquisition of nutrients from host (1); symbiont-mediated perturbation of host process (38); adhesion of symbiont to host (45); symbiont entry into host (11); response to host (27)
